Organism: Homo sapiens
Source: DSigDB
Evidence: approved drug, PubChem bioassay activity

Targets (3):
- AR (androgen receptor): Potency 0.0027 uM; Potency 0.006 uM; Ratio Potency (uM) 0.0070037 uM
- ESR1 (estrogen receptor 1): Potency 0.1883 uM; Potency 0.8485 uM; Ratio Potency (uM) 1.39605 uM
- NR3C1 (nuclear receptor subfamily 3 group C member 1): Potency 9.5205 uM

Compound: NANDROLONE DECANOATE
